Set: tnfrsf11a
Species: Homo sapiens
Database: Harmonizome dataset GeneRIF Biological Term Annotations
Description: tumor necrosis factor receptor superfamily, member 11a, NFKB activator. The protein encoded by this gene is a member of the TNF-receptor superfamily. This receptors can interact with various TRAF family proteins, through which this receptor induces the activation of NF-kappa B and MAPK8/JNK. This receptor and its ligand are important regulators of the interaction between T cells and dendritic cells. This receptor is also an essential mediator for osteoclast and lymph node development. Mutations at this locus have been associated with familial expansile osteolysis, autosomal recessive osteopetrosis, and Paget disease of bone. Alternatively spliced transcript variants have been described for this locus. [provided by RefSeq, Aug 2012] (NCBI Entrez Gene Database, 8792)
Set type: biological term
Association: gene-biological term associations from literature-supported statements describing functions of genes
Measurement: association by literature curation

Genes (10):
CLCN7, CSF1, DCSTAMP, NFKB1, OPTN, OSTM1, TCIRG1, TNFRSF11A, TNFRSF11B, TNFSF11
